Dfd (Deformed)
Drosophila melanogaster, GTRD 18.06

Method: at least one ChIP-seq meta-cluster of the factor in the promoter, -1000 to +100 bp from the transcription start site

Bound genes (276):
aay, Act5C, Actn, Agpat4, Akt, ana3, apolpp, Arl4, asRNA:CR43425, asRNA:CR44031, Atf6, ATPsynC, ATPsyngamma, bdg, beat-Ia, bowl, brwl, bsd, Btk, bves, CaMKI, CCT3, Cdk12, CDK2AP1, CG10324,
CG10343, CG10376, CG10395, CG10466, CG10555, CG10602, CG1105, CG11360, CG11825, CG12025, CG12054, CG12204, CG12567, CG12896, CG13029, CG13287, CG14100, CG1416, CG14200, CG14304, CG14434, CG14464, CG14645, CG14762, CG14990,
CG15717, CG17068, CG17490, CG17528, CG17883, CG18259, CG1965, CG31279, CG31368, CG31998, CG32756, CG33062, CG33474, CG33494, CG3407, CG34253, CG3651, CG40045, CG40228, CG41378, CG4239, CG42832, CG5611, CG5916, CG5953,
CG5989, CG6051, CG6094, CG6282, CG6465, CG6961, CG6962, CG7322, CG8034, CG8079, CG8837, CG8839, CG8861, CG8924, CG9171, CG9776, CG9992, Chd3, CheB93b, CR15345, Crk, Cul2, CycD, CycK, CYLD,
Cyt-b5, d4, da, dachs, dan, Dap160, Dbp80, disco, disco-r, Dlc90F, dpr2, Drat, Duba, EcR, eEF1alpha1, eff, Eh, Ephrin, Exo84, Faf2, FBgn0003328, FBgn0004364, FBgn0044510, FBgn0058178, FBgn0259979,
Fign, Fis1, fok, frj, fs(1)h, Gbs-70E, GlnRS, Grip71, grn, gw, Gyf, HBS1, Hcf, Hel89B, hh, HmgZ, Hml, hpRNA:CR32207, Hsc70-4, Hsp60A, Ice1, ifc, Ilp5, InR, IntS3,
jvl, Klp10A, ksh, l(3)05822, Lamp1, LanB2, lncRNA:CR44619, lncRNA:CR44700, lncRNA:CR45267, lncRNA:CR45668, lobo, Lrp4, Maf1, mbc, MED21, MED26, mei-41, Men-b, mew, MFS10, Mgtor, Mic26-27, mir-4949, mir-4981, mor,
mRpL13, mRpL41, mthl1, Mtl, mTor, muc, Myo31DF, mys, ND-20, ND-49, Nipped-A, Nipped-B, noi, NTPase, Nup98-96, oc, Optix, Oseg2, p120ctn, Parp1, Pfrx, pho, pie, PlexA, Plod,
PMCA, PolQ, Prosbeta1, Prx6b, Prx6c, pths, Rad23, Ranbp16, rdgBbeta, retm, RIOK2, RNASEK, Rnf11, ro, rogdi, RpL15, RpL38, RpL5, Rrp42, Rsph3, RtcB, S6KL, SAK, SamDC, Set1,
Sfxn2, sgg, Slip1, snoRNA:Me18S-A469, snoRNA:Me18S-C419, snoRNA:Me28S-G3081a, SNRPG, step, Stim, Stlk, Stt3A, stumps, sxc, T48, tefu, Tfb1, TH1, toc, Tpr2, Trf2, trh, tRNA:Ala-CGC-1-2, tRNA:Ala-CGC-1-3, tRNA:Arg-ACG-1-3, tRNA:iMet-CAT-1-4,
tRNA:iMet-CAT-1-5, tRNA:Lys-CTT-2-1Psi, tRNA:Lys-TTT-2-1, tRNA:Ser-GCT-1-1, tRNA:Ser-GCT-2-4, tRNA:Ser-GCT-2-5, tRNA:Thr-AGT-1-4, Tsp42Ed, Tsp42Ee, Ubr1, Ugt316A1, Uhg1, usp, Usp2, Usp39, Vha26, Vha68-1, vir, Vps2, Vsx2, w, wap, Wdfy2, Yeti, Zip102B,
Zyx
